Organism: Homo sapiens
Source: MSigDB 2026.2.Hs, Human Phenotype Ontology

Members (8):
- B3GAT3 (beta-1,3-glucuronyltransferase 3)
- CHST3 (carbohydrate sulfotransferase 3)
- COL2A1 (collagen type II alpha 1 chain)
- EXTL3 (exostosin like glycosyltransferase 3)
- RNU4ATAC (RNA, U4atac small nuclear)
- RPL13 (ribosomal protein L13)
- SFRP4 (secreted frizzled related protein 4)
- TRAPPC2 (trafficking protein particle complex subunit 2)

Gene list: HP_ENLARGED_METAPHYSES
Enlarged metaphyses. Abnormal increase in size of one or more metaphyses. [https://orcid.org/0000-0002-0736-9199]
Exact source: HP:0003051
